establishment or maintenance of actin cytoskeleton polarity
Drosophila melanogaster, Gene Ontology annotations

Any cellular process that results in the specification, formation or maintenance of polarized actin-based cytoskeletal structures.

Identifier: GO:0030950
Parent terms: is a actin cytoskeleton organization; is a establishment or maintenance of cytoskeleton polarity
Aspect: biological process
Evidence codes: IMP mutant phenotype

Genes annotated directly (3):
- kug (kugelei): involved in, IMP PMID:19906848
- Rho1 (Rho1): involved in, IMP PMID:24535826
- Shrm (Shroom): involved in, IMP PMID:24535826
